# positive regulation of GTP binding (GO:1904426)

Organism: Homo sapiens
Source: miEAA, GO Annotations indirect mature

microRNAs (1):
hsa-miR-124-3p
